Organism: Gallus gallus
Source: Gene Ontology annotations
Aspect: biological process
Evidence codes: IEA electronic annotation

Genes annotated directly (2):
- PEX11A (peroxisomal biogenesis factor 11 alpha): involved in, IEA
- PEX11B (peroxisomal biogenesis factor 11 beta): involved in, IEA

GO term: regulation of peroxisome size
Any process that modulates the volume of a peroxisome, a small, membrane-bounded organelle that uses dioxygen (O2) to oxidize organic molecules.
Identifier: GO:0044375
Parent terms: is a regulation of cellular component size
